# protein transmembrane transport

Organism: Sus scrofa
Source: Gene Ontology annotations
Aspect: biological process
Evidence codes: IEA electronic annotation

The process in which a protein is transported across a membrane.

Genes annotated directly: involved in, IEA (6):
- ABCA1 (ATP binding cassette subfamily A member 1)
- TMED10 (transmembrane p24 trafficking protein 10)
- SEC61G (SEC61 translocon subunit gamma)
- PRF1 (perforin 1)
- HPSE (heparanase)
- TIMM22 (translocase of inner mitochondrial membrane 22)

Further genes annotated to more specific terms (42):
- A0A287AD92
- A0A8W4F8N9
- DNAJC15 (DnaJ heat shock protein family (Hsp40) member C15)
- DNAJC19 (DnaJ heat shock protein family (Hsp40) member C19)
- DNLZ (DNL-type zinc finger)
- GRPEL2 (GrpE like 2, mitochondrial)
- HSPA4 (heat shock protein family A (Hsp70) member 4)
- HSPA5 (heat shock protein family A (Hsp70) member 5)
- I3LDV8
- LOC100513346
- LONP2 (lon peptidase 2, peroxisomal)
- PEX1 (peroxisomal biogenesis factor 1)
- PEX10 (peroxisomal biogenesis factor 10)
- PEX12 (peroxisomal biogenesis factor 12)
- PEX14 (peroxisomal biogenesis factor 14)
- PEX2 (peroxisomal biogenesis factor 2)
- PEX6 (peroxisomal biogenesis factor 6)
- PEX7 (peroxisomal biogenesis factor 7)
- ROMO1 (reactive oxygen species modulator 1)
- SEC61A1 (SEC61 translocon subunit alpha 1)
- SEC61B (SEC61 translocon subunit beta)
- SEC62 (SEC62 homolog, preprotein translocation factor)
- SEC63 (SEC63 homolog, protein translocation regulator)
- SRP14 (signal recognition particle 14)
- TIMM17A (translocase of inner mitochondrial membrane 17A)
- TIMM17B (translocase of inner mitochondrial membrane 17B)
- TIMM21 (translocase of inner mitochondrial membrane 21)
- TIMM23 (translocase of inner mitochondrial membrane 23)
- TIMM44 (translocase of inner mitochondrial membrane 44)
- TIMM50 (translocase of inner mitochondrial membrane 50)
- TOMM20 (translocase of outer mitochondrial membrane 20)
- TOMM20L (translocase of outer mitochondrial membrane 20 like)
- TOMM22 (translocase of outer mitochondrial membrane 22)
- TOMM34 (translocase of outer mitochondrial membrane 34)
- TOMM40 (translocase of outer mitochondrial membrane 40)
- TOMM40L (translocase of outer mitochondrial membrane 40 like)
- TOMM7 (translocase of outer mitochondrial membrane 7)
- TOMM70 (translocase of outer mitochondrial membrane 70)
- TRAM1 (translocation associated membrane protein 1)
- TRAM1L1 (translocation associated membrane protein 1 like 1)
- TRAM2 (translocation associated membrane protein 2)
- USP9X (ubiquitin specific peptidase 9 X-linked)

Identifier: GO:0071806
Synonyms: protein membrane transport
Parent terms: is a protein transport; is a transmembrane transport
Child terms with annotated genes: intracellular protein transmembrane transport (43)
